Set: GOBP_NEGATIVE_REGULATION_OF_B_CELL_APOPTOTIC_PROCESS
Species: Mus musculus
Database: MSigDB 2026.2.Mm, GO biological process
Description: negative regulation of B cell apoptotic process
Exact source: GO:0002903

Members (24):
Ada, Aurkb, Bcl10, Bcl2a1a, Cd44, Cd74, Foxp1, Hsh2d, Il2, Irs2, Mif, Mir106a, Mir106b, Mir18b, Mir19b-1, Mir19b-2, Mir20b, Mir363, Mir92-1, Mir92-2, Mir93, Noc2l, Ormdl3, Slc39a10
